microRNA set: xylosylprotein 4-beta-galactosyltransferase activity (GO:0046525)
Species: Homo sapiens
Database: miEAA, GO Annotations indirect mature

microRNAs (60):
hsa-miR-106a-3p, hsa-miR-1247-3p, hsa-miR-1301-3p, hsa-miR-1304-5p, hsa-miR-148a-3p, hsa-miR-148b-3p, hsa-miR-152-3p, hsa-miR-1587, hsa-miR-1825, hsa-miR-1827, hsa-miR-1910-3p, hsa-miR-2467-3p, hsa-miR-25-3p, hsa-miR-298, hsa-miR-3147, hsa-miR-32-5p, hsa-miR-339-5p, hsa-miR-361-3p, hsa-miR-3612, hsa-miR-3620-5p, hsa-miR-363-3p, hsa-miR-3665, hsa-miR-367-3p, hsa-miR-377-5p, hsa-miR-382-5p,
hsa-miR-3914, hsa-miR-3978, hsa-miR-4257, hsa-miR-4259, hsa-miR-4421, hsa-miR-4533, hsa-miR-4537, hsa-miR-4635, hsa-miR-4649-3p, hsa-miR-4674, hsa-miR-4684-3p, hsa-miR-4684-5p, hsa-miR-4722-5p, hsa-miR-4768-3p, hsa-miR-495-5p, hsa-miR-500a-3p, hsa-miR-5186, hsa-miR-548c-3p, hsa-miR-5699-3p, hsa-miR-593-3p, hsa-miR-6086, hsa-miR-650, hsa-miR-6511a-5p, hsa-miR-657, hsa-miR-6765-5p,
hsa-miR-6808-5p, hsa-miR-6818-3p, hsa-miR-6893-5p, hsa-miR-6895-3p, hsa-miR-7160-5p, hsa-miR-767-5p, hsa-miR-7977, hsa-miR-92a-3p, hsa-miR-92b-3p, hsa-miR-940
